IRF2 (interferon regulatory factor 2)
Homo sapiens, ChEA3 tissue library, cervix

Content: genes co-expressed with the factor in samples of this tissue

Co-expressed genes (300):
AIF1, LYN, PTPRE, HCLS1, TYROBP, NPC2, ATG3, B2M, LCP1, ANKRD12, ARHGDIB, HCK, IGSF6, JAML, FYB1, CSF1R, LILRB2, HLA-DPA1, ST8SIA4, EVI2A, NMI, RBX1, FCGR3A, NOL7, ZNF90,
ATP5F1E, CLEC4A, IFI30, ATP5MG, KCNJ2, LSM6, ITGAX, RPL26P31, RP11-745O10.4, CD58, CSTA, NSRP1, ARHGAP25, COMMD6, UQCR10, ATP5PF, CYBB, RP11-7F17.1, SLAMF8, FPR1, NRBF2, PTPRC, HLA-DRB3, ZNF684, RP11-864N7.2,
RPL34, SEC62, GTF3C6, CTSS, IFNGR1, CD163, FERMT3, TBXAS1, CD86, HCST, CLEC5A, ASAH1, CD84, CD28, PILRA, LILRB4, APOBEC3D, SH3BGRL3, IGFLR1, FPR3, THEMIS2, RPL3P4, HLA-DMA, MTND4P30, LYZ,
TMBIM4, CCR1, CD52, LAPTM5, RPL36AL, LSM3, HLA-DRB1, SERPINA1, CD14, TLR2, COX17, PSMA2, LAMTOR3, GIMAP1, NKG7, UBE2V2, TPRKB, RNASEK-C17orf49, SCAPER, GK, NCF2, USP8, LPAR4, LIMS1, LRRC69,
MS4A6A, FCER1G, TMEM35B, MILR1, GMFG, PRAM1, CKLF-CMTM1, BIN2, LY96, ABRACL, SS18L2, FCGR1A, DNAJC15, RPS3AP49, CSTB, RNF13, COXFA4L3, FGL2, SYTL3, RP11-691N7.6, PEPD, CPVL, RP11-553N16.1, LITAF, GNG10,
AK6, LAMTOR5, COMMD10, CTB-63M22.1, C3AR1, RNASE6, ARHGAP15, RP11-48B14.1, VPS29, RP11-244J10.1, TMSB4XP4, RPL36A-HNRNPH2, FCGRT, FCHO2, NEDD4L, RPL24, CIRSR, ARHGAP18, P2RY13, RP11-1348G14.1, PSENEN, COX7A2, ALG5, ATAD3C, RGS18,
GIMAP4, CWC25, CLEC2B, CXCL5, FCN1, RPL31P11, AC090602.2, MRPS33, LCMT2, TLR1, AC090498.1, C1orf162, TMA7, TXNDC17, BMPR1B, S100A12, CYSTM1, SAP18, SEC61G, ZNF438, AC017079.4, TNFRSF1B, SLA, NEUROD2, RPL3P12,
GLRX, RAB8B, EVI2B, SELENOK, ALOX5AP, CD53, HLA-DPB1, SNRPB2, CDC40, RP11-566K19.12, TNFSF13B, AMZ2P1, RP11-706O15.8, MAFF, RGS10, CFAP68, LCP2, RPL32P34, RNASET2, MRPL33, RP1-182O16.1, FBXO36, CKLF, MRPL57, SDCCAG8,
ESF1, GPR65, MPP1, CLEC4E, PDCL3, SLIRP, ZPR1, LAIR1, SDHD, PNPLA8, HLA-DRA, COMT, ARPC3, GNLY, RNF181, ARSK, SEM1, CD300E, CYTIP, SLC7A7, S100A8, HSD17B11, C2orf80, CCR5, RPL17P41,
XCL2, SPP1, COXFA4, CLEC7A, LST1, LY86, RP11-231P20.2, LTA4H, NDUFA5, IQGAP2, FCGR2B, MEIKIN, CXCL14, C1orf54, PIK3AP1, RP11-405L18.4, CASP4, CRIPT, NAMPTP1, MAEA, PLEK, CD300A, ATP6V1G1, ZCCHC17, RASSF2,
SINHCAFP3, Z97634.3, RPL17-C18orf32, FGF23, GZMB, VSIG4, DAD1, CASP1, TMEM176B, FCER1A, ITGB2, ADAM28, RP11-1046B16.1, ARID4A, LILRA1, FBXO6, POMP, CARD16, MCEMP1, TREM1, PFDN1, ADA2, NFKBID, ZCCHC10, DECR1,
RUNX3, CTD-2287O16.1, IL10RB, SPIB, HLA-DMB, NACA4P, RP11-730A19.5, AC012454.4, LGALS2, ARMCX7P, NDUFA6, AC091633.2, AQP9, GMFB, UQCRB, CD3D, RP5-859M6.1, LMBRD1, IL1RN, BTK, CD48, PHAX, FOLR2, RPL21P107, CHURC1
